Organism: Homo sapiens
Source: Harmonizome dataset GO Biological Process Annotations 2025
Set type: biological process
Association: gene-biological process associations from curated gene annotations
Measurement: association by literature curation

Genes (25):
- OSTM1 (osteoclastogenesis associated transmembrane protein 1)
- EFNA2 (ephrin A2)
- MAPK14 (mitogen-activated protein kinase 14)
- CSF1 (colony stimulating factor 1)
- BMP2 (bone morphogenetic protein 2)
- GPR183 (G protein-coupled receptor 183)
- SLC4A2 (solute carrier family 4 member 2)
- GAB2 (GRB2 associated binding protein 2)
- OCSTAMP (osteoclast stimulatory transmembrane protein)
- GLO1 (glyoxalase I)
- OSCAR (osteoclast associated Ig-like receptor)
- ATP6AP1 (ATPase H+ transporting accessory protein 1)
- ANXA2 (annexin A2)
- IGSF23 (immunoglobulin superfamily member 23)
- TREM2 (triggering receptor expressed on myeloid cells 2)
- CSF1R (colony stimulating factor 1 receptor)
- FOXP1 (forkhead box P1)
- TYROBP (transmembrane immune signaling adaptor TYROBP)
- TNFSF11 (TNF superfamily member 11)
- SBNO2 (strawberry notch homolog 2)
- FARP2 (FERM, ARH/RhoGEF and pleckstrin domain protein 2)
- DCSTAMP (dendrocyte expressed seven transmembrane protein)
- EPHA2 (EPH receptor A2)
- TNFRSF11A (TNF receptor superfamily member 11a)
- SNX10 (sorting nexin 10)

Gene list: osteoclast differentiation
The process in which a relatively unspecialized monocyte acquires the specialized features of an osteoclast. An osteoclast is a specialized phagocytic cell associated with the absorption and removal of the mineralized matrix of bone tissue. (Gene Ontology, GO_0030316)
Link: http://amigo.geneontology.org/amigo/term/GO:0030316
